# lateral cortical node assembly

Organism: Nakaseomyces glabratus CBS 138
Source: Gene Ontology annotations
Aspect: biological process
Evidence codes: IEA electronic annotation

The aggregation, arrangement and bonding together of a set of components to form a lateral cortical node.

Genes annotated directly (1):
- CAGL0C00517g: acts upstream of or within, IEA

Identifier: GO:1903359
Synonyms: lateral cortical node formation; Skb1-containing cortical node assembly; Skb1-containing cortical node formation
Parent terms: is a protein-containing complex assembly
